Disease: Leukemia
Species: Homo sapiens
Database: Comparative Toxicogenomics Database
Identifier: MESH:D007938

Therapeutic target genes (5):
- AQP9 (aquaporin 9): PMID 15336539
- DDIT4 (DNA damage inducible transcript 4): PMID 17379067
- IL2 (interleukin 2): PMID 17500047
- SYNCRIP (synaptotagmin binding cytoplasmic RNA interacting protein): PMID 28436985
- TNFSF10 (TNF superfamily member 10): PMID 17204177

Marker or mechanism genes (31):
- PLK1 (polo like kinase 1): PMID 26008977
- PRKCZ (protein kinase C zeta): PMID 12970779
- GSTO1 (glutathione S-transferase omega 1): PMID 22293942
- AR (androgen receptor): PMID 19235587
- BIRC2 (baculoviral IAP repeat containing 2): PMID 12970779
- PPP1R13L (protein phosphatase 1 regulatory subunit 13 like): PMID 19299014
- CFLAR (CASP8 and FADD like apoptosis regulator): PMID 12970779
- TOP2A (DNA topoisomerase II alpha): PMID 15833037
- PRAME (PRAME nuclear receptor transcriptional regulator): PMID 16179254
- GSTM1 (glutathione S-transferase mu 1): PMID 14694614, 18505952
- SMPD3 (sphingomyelin phosphodiesterase 3): PMID 18283525
- NCOA3 (nuclear receptor coactivator 3): PMID 19365708, 19433130
- KMT2E (lysine methyltransferase 2E (inactive)): PMID 18818388
- ERG (ETS transcription factor ERG): PMID 19108891
- ESR1 (estrogen receptor 1): PMID 18808365
- SETD2 (SET domain containing 2, histone lysine methyltransferase): PMID 24509477
- PTPN11 (protein tyrosine phosphatase non-receptor type 11): PMID 15273746
- WT1 (WT1 transcription factor): PMID 14961577
- BAP1 (BRCA1 associated deubiquitinase 1): PMID 25231345
- SPHK1 (sphingosine kinase 1): PMID 18283525
- KMT2A (lysine methyltransferase 2A): PMID 11731795, 12937054
- BAD (BCL2 associated agonist of cell death): PMID 12970779
- LINC00977 (long independently transcribed non-coding RNA 977): PMID 26752646
- CCND1 (cyclin D1): PMID 10602166
- PTEN (phosphatase and tensin homolog): PMID 12970779
- JAK2 (Janus kinase 2): PMID 19636672
- MGMT (O-6-methylguanine-DNA methyltransferase): PMID 16412662
- FOXM1 (forkhead box M1): PMID 19436953
- FGF1 (fibroblast growth factor 1): PMID 17219402
- BIRC3 (baculoviral IAP repeat containing 3): PMID 12970779
- HP (haptoglobin): PMID 16597321
